# positive regulation of determination of dorsal identity

Organism: Gallus gallus
Source: Gene Ontology annotations
Aspect: biological process
Evidence codes: IEA electronic annotation; ISA sequence alignment

Any process that activates or increases the frequency, rate or extent of determination of dorsal identity.

Genes annotated directly (1):
- ATVR1 (serine/threonine-protein kinase receptor): involved in, IEA; ISA PMID:10885742

Identifier: GO:2000017
Parent terms: is a positive regulation of developmental process; is a positive regulation of multicellular organismal process; is a regulation of determination of dorsal identity
Regulates: positively regulates determination of dorsal identity
